# DNA-directed 5'-3' RNA polymerase activity

Organism: Homo sapiens
Source: miEAA, miRPathDB GO Molecular function mature

microRNAs (2):
- hsa-miR-1915-5p
- hsa-miR-93-5p
